Organism: Homo sapiens
Source: GenCC gene-disease validity submissions

Genes (1):
- ASPA (aspartoacylase): supportive (autosomal recessive, Orphanet) PMID:20301412 PMID:21625469

Disease: severe Canavan disease
Identifier: MONDO:0017830
